GO term: gamma-tubulin complex localization
Species: Canis lupus familiaris
Database: Gene Ontology annotations
Description: Any process in which a gamma-tubulin complex is transported to, or maintained in, a specific location.
Identifier: GO:0033566
Synonyms: establishment and maintenance of gamma-tubulin complex localization; gamma-tubulin complex localisation
Parent terms: is a protein-containing complex localization
Aspect: biological process
Evidence codes: IEA electronic annotation

Genes annotated directly (1):
- MZT1 (mitotic spindle organizing protein 1): involved in, IEA
